GO term: 90S preribosome assembly
Species: Rattus norvegicus
Database: Gene Ontology annotations
Description: The aggregation, arrangement and bonding together of proteins and RNA molecules to form a 90S preribosome. The 90S preribosome represents the complex that forms on the primary rRNA transcript before it splits into the small subunit and large subunit portions.
Identifier: GO:0034463
Parent terms: is a protein-RNA complex assembly; part of cytosolic ribosome assembly
Aspect: biological process
Evidence codes: ISO sequence orthology

Genes annotated directly (1):
- Rpl38 (ribosomal protein L38): acts upstream of or within, ISO
